homocarnosine biosynthesis
Homo sapiens, Biocyc, Enrichment Map gene sets

Identifier: PWY66-421

Genes (1):
CARNS1
